Compound: GW795493X
Species: Homo sapiens
Database: DSigDB
Evidence: kinase inhibitor profiling, GSK panel

Targets (14):
- RET (ret proto-oncogene): 13.7% of control activity at 1uM; 12.84% of control activity at 1uM
- MUSK (muscle associated receptor tyrosine kinase): 9.83% of control activity at 1uM
- NTRK1 (neurotrophic receptor tyrosine kinase 1): 3.54% of control activity at 1uM
- NTRK3 (neurotrophic receptor tyrosine kinase 3): 11.07% of control activity at 1uM
- FLT3 (fms related receptor tyrosine kinase 3): 14.65% of control activity at 0.1uM; 6.07% of control activity at 1uM
- KIT (KIT proto-oncogene, receptor tyrosine kinase): -3.66% of control activity at 0.1uM; 5.1% of control activity at 0.1uM; 2.23% of control activity at 1uM; 2.66% of control activity at 1uM
- PDGFRB (platelet derived growth factor receptor beta): 5.19% of control activity at 1uM
- AURKC (aurora kinase C): 11.23% of control activity at 1uM
- CSF1R (colony stimulating factor 1 receptor): 1.89% of control activity at 0.1uM
- FLT1 (fms related receptor tyrosine kinase 1): 8.96% of control activity at 1uM
- ABL1 (ABL proto-oncogene 1, non-receptor tyrosine kinase): 10.83% of control activity at 1uM; 14.88% of control activity at 1uM
- NTRK2 (neurotrophic receptor tyrosine kinase 2): 8.9% of control activity at 1uM
- FLT4 (fms related receptor tyrosine kinase 4): 0.43% of control activity at 1uM
- PDGFRA (platelet derived growth factor receptor alpha): 11.81% of control activity at 0.1uM; 4.71% of control activity at 0.1uM; 6.89% of control activity at 1uM; 0.97% of control activity at 1uM
